regulation of microglial cell activation
Homo sapiens, Harmonizome dataset GO Biological Process Annotations 2023

Link: http://amigo.geneontology.org/amigo/term/GO_1903978
Set type: biological process
Association: gene-biological process associations from curated gene annotations
Measurement: association by literature curation

Genes (15):
- TREM2 (triggering receptor expressed on myeloid cells 2)
- NR1D1 (nuclear receptor subfamily 1 group D member 1)
- GRN (granulin precursor)
- MMP8 (matrix metallopeptidase 8)
- IL6 (interleukin 6)
- CST7 (cystatin F)
- SYT11 (synaptotagmin 11)
- SPHK1 (sphingosine kinase 1)
- PTPRC (protein tyrosine phosphatase receptor type C)
- CX3CL1 (C-X3-C motif chemokine ligand 1)
- CCL3 (C-C motif chemokine ligand 3)
- LDLR (low density lipoprotein receptor)
- TTBK1 (tau tubulin kinase 1)
- UXT (ubiquitously expressed prefoldin like chaperone)
- TAFA3 (TAFA chemokine like family member 3)
